glycine dehydrogenase (decarboxylating) activity
Candidozyma auris, Gene Ontology annotations

Catalysis of the reaction: N(6)-[(R)-lipoyl]-L-lysyl-[glycine-cleavage complex H protein] + glycine + H+ = N(6)-[(R)-S(8)-aminomethyldihydrolipoyl]-L-lysyl-[glycine-cleavage complex H protein] + CO2.

Identifier: GO:0004375
Parent terms: is a oxidoreductase activity, acting on the CH-NH2 group of donors, disulfide as acceptor
Aspect: molecular function
Evidence codes: IEA electronic annotation

Genes annotated directly (1):
- CJI97_003682: enables, IEA
